Set: striated muscle myosin thick filament assembly (GO:0071688)
Species: Caenorhabditis elegans
Database: WormEnrichr library Coexpression Predicted GO Biological Process 2018
Set type: genes predicted for the term from their co-expression with genes already linked to it

Genes (200):
abt-2, abts-3, AC3.5, ace-2, act-1, act-5, acy-1, acy-3, adt-2, aex-3, alh-8, alp-1, anc-1, asb-2, B0303.11, bar-1, bli-3, blmp-1, C14H10.3, C18B2.5, C38H2.2, camt-1, catp-1, catp-5, catp-7,
cca-1, ccch-1, ceh-18, clip-1, cpna-1, csq-1, ctsa-2, daf-12, deb-1, dig-1, dlk-1, dyc-1, dys-1, eat-17, eat-6, eef-1A.2, egl-10, egl-13, egl-15, egl-19, egl-44, egl-8, emb-9, epg-5, eps-8,
exc-7, F35H10.10, F43B10.1, F54D1.6, fbl-1, feh-1, fkh-9, fozi-1, frm-1, frm-3, fut-8, gap-1, gbf-1, gck-3, gcy-12, gcy-28, gfi-1, gon-1, gon-2, got-1.2, grh-1, gsa-1, gtl-1, hda-4, hif-1,
him-4, hlb-1, hlh-30, ipp-5, ist-1, itr-1, jph-1, K02F3.2, kcc-1, kcc-2, kin-1, kin-2, kin-29, kin-36, lat-2, let-2, let-756, let-805, lev-11, lin-14, lin-59, lrp-1, madf-9, mans-2, mbl-1,
mca-2, mca-3, mig-6, mlc-1, mlk-1, mlt-7, mrp-1, mup-2, myo-1, myo-3, myrf-1, ncr-1, nep-2, nhl-1, nhx-8, nkb-1, nkb-3, nlg-1, par-1, pat-12, pat-2, pcp-3, pde-4, pde-6, pept-1,
pgp-14, pkc-1, plc-1, prdh-1, ptr-23, rbc-1, rfip-1, rig-6, saeg-1, sams-1, sca-1, scpl-1, sdha-1, sem-4, set-27, set-30, shn-1, slo-1, sma-5, sma-9, smp-2, snf-12, snf-3, soc-2, svh-2,
T16G12.1, tag-343, tank-1, tat-2, tax-6, tln-1, tmc-1, tni-4, tnt-2, tnt-3, tnt-4, tom-1, tpa-1, trak-1, tub-2, twk-18, twk-8, uig-1, unc-103, unc-105, unc-112, unc-116, unc-13, unc-15, unc-16,
unc-22, unc-36, unc-43, unc-44, unc-49, unc-52, unc-53, unc-54, unc-68, unc-70, unc-73, unc-82, unc-83, unc-89, unc-9, vab-10, vab-19, vha-12, vha-5, Y16B4A.2, Y92H12A.2, ZC190.4, ZC434.9, zfh-2, zoo-1
